Relations of Homo sapiens MAFG in MSigDB transcription factor motif sets, through Pathway Commons

MAFG controls expression of AAK1; ABCA7; ABCB6; ABCC6; ABCF3; ACO1; ADAM23; AHNAK; AKT1S1; ALDOA; ALDOB; ALKBH5; ANGPT1; ANGPTL4; ANKS1B; ANP32E; AP1G1; ARF4; ARHGEF11; ARPP19; ARRDC3; ASAP2; ASB2; ASPSCR1; ATL1.
MAFG controls expression of ATP1B1; ATP2A3; ATP6V0A1; ATXN7L2; BACH1; BAHD1; BARHL2; BAZ2A; BBLN; BCL6; BEX2; BIRC6; BLMH; BLVRB; BNIP3; BRD2; BSCL2; BTK; C1orf122; C8orf82; CA10; CA14; CACNB1; CADM1; CALM3.
MAFG controls expression of CAMKK1; CAVIN2; CBX6; CBY2; CD200R1; CD2AP; CD69; CDC37L1; CDC42SE1; CDC45; CDK9; CDON; CFL2; CIPC; CIRBP; CLC; CLCN5; CLIP2; CLTC; CMAS; CNBP; COLCA1; CORO6; CPNE6; CPXM1.
MAFG controls expression of CPZ; CRH; CRYGN; CRYGS; CST7; CTNND1; CYTOR; DDX17; DENND2B; DHDDS; DLG3; DMD; DMXL2; DNAI1; DNAJC7; DOCK4; DRP2; DTNA; DTX2; DUSP13B; DUSP2; DYNC1I1; DZANK1; E2F3; EEF2.
MAFG controls expression of EIF4G1; EIF5; EMB; EML3; ENO1; ERO1A; ESR1; FAM184A; FAM219A; FAM83H; FBLN2; FBXO2; FBXO30; FBXO44; FCHSD1; FGF1; FGF11; FGF12; FGF9; FIBCD1; FLI1; FLNC; FMNL1; FN1; FOSL1.
MAFG controls expression of FOXG1; FOXP1; FOXP2; FTSJ3; GAB2; GABARAPL1; GADD45A; GADD45G; GAL3ST4; GALNS; GAP43; GAPDH; GAST; GEMIN7; GK; GNG3; GOLM2; GPD1; GPX2; GRIK2; GRK6; GRM7; GSTP1; GTF2A1; HDLBP.
MAFG controls expression of HECTD2; HINT1; HNF1A; HNRNPR; HOXB8; HSD11B1; HSP90AB1; HSPA9; HSPB3; HSPB8; IFNB1; IL13RA1; IL6; IPO11; IPO13; IQGAP1; IRX4; ITM2B; ITPK1; ITPRIP; JADE1; JARID2; JAZF1; JOSD1; KAT8.
MAFG controls expression of KCNA2; KCNA6; KCNAB1; KCND1; KCNE4; KCNH3; KCTD4; KDELR2; KIRREL3; KLHL11; KLHL3; KMT2C; KRT13; KRT27; KRT33B; KRT36; KTN1; LAMC1; LEPROTL1; LIMK1; LIN54; LINC00472; LINC02694; LINC03124; LMO4.
MAFG controls expression of LMTK2; LOXL4; LRP1; LRP1B; LRRFIP2; LRRTM4; LTA; LYVE1; MAP4; MAPK10; MAPK12; MAPK3; MCAM; MDGA2; MDM2; MEIS2; METTL2A; METTL2B; MGST1; MIA2; MIR22HG; MIR9-1HG; MITF; MLLT11; MMP9.
MAFG controls expression of MNT; MRC2; MRPL32; MTMR4; MYH13; MYL3; MYO1C; MYOC; NABP2; NANOS1; NAP1L2; NAP1L5; NDUFC1; NECAB3; NEDD9; NEUROD6; NKIRAS2; NLGN2; NPEPPS; NR6A1; NRG1; NRGN; NRN1L; NRXN2; NTPCR.
MAFG controls expression of NUDT10; NUDT11; NUMBL; OMG; ONECUT2; OSBP; OSBPL5; OSER1; OSTC; P2RX6; PADI4; PAFAH1B1; PAGR1; PBX2; PCDH9; PCDHA1; PCDHA10; PCDHA6; PCDHAC2; PCYT1A; PDGFB; PDHA2; PFKFB1; PFN2; PGRMC1.
MAFG controls expression of PIANP; PIK3C2B; PIM1; PLEC; PLEKHH3; PLPPR2; PLS3; POP1; POPDC3; PPARG; PPARGC1A; PPP2CA; PPP2R2B; PPP2R2C; PRDM1; PRDX1; PRG4; PRR7; PRRC2C; PSMA1; PSMA2; PSMA5; PSMA6; PSMB1; PSMB2.
MAFG controls expression of PSMC5; PSMD11; PSMD7; PSMD8; PTCH1; PTGES2; PTGES3; PTP4A1; PTPRN; RAB10; RAB1A; RAB5IF; RAB6A; RABEP1; RABGGTB; RAG1; RAN; RARG; RASAL1; RASGRF1; RBBP7; RBFOX1; RFTN2; RHO; RHOG.
MAFG controls expression of RIDA; RIMS2; RNF13; RNF182; ROM1; RORB; RPL23; RSPO2; RTN3; RYR1; SAMD12; SAMD7; SATB1; SEC23A; SEC24D; SECISBP2L; SEL1L3; SEPTIN9; SERPINB5; SERTAD4; SFXN5; SGMS1; SHANK2; SIX6; SKP1.
MAFG controls expression of SLC11A1; SLC16A6; SLC22A18; SLC22A18AS; SLC25A51; SLC35B1; SLC6A4; SLC6A5; SLC7A8; SLC8A3; SMARCA2; SMOX; SMPX; SNCB; SNTB2; SNX10; SNX12; SOBP; SOX5; SPATS2; SPEG; SPRED1; SPTA1; SPTBN4; SPTLC2.
MAFG controls expression of SQSTM1 [PMID 20452972, 32284348]; SRCIN1; SSR1; STMN2; STON2; SUMO2; SUMO4; SV2B; SYT2; SZT2; TAC1; TANGO2; TBC1D17; TBL1X; TBL1Y; TBP; TBXAS1; TEKT5; TEX19; TFAP2D; TFEC; TIAL1; TINAG; TLK1; TLL1.
MAFG controls expression of TLR8; TMCC1; TMEM263; TMEM47; TNRC6A; TOB1; TOMM70; TOX2; TPM3; TREML2; TSPAN13; TSPAN17; TTLL7; TUBA1C; TUBA4A; TUBA4B; TUBB; TUT1; TXNL1; TXNRD1; TYRO3; UBE2D1; UBE4B; UBR4; UCHL1.
MAFG controls expression of UFD1; UNKL; USP14; USP34; VASP; VCP; VPS26A; WDFY3; WDFY3-AS2; WDR44; WDR81; WNT3; YWHAG; ZIC4; ZNF296.
MAFG has its expression controlled by CBFA2T2; CBFA2T3; MAZ; RUNX1.